# TEAD1 (TEA domain transcription factor 1)

Organism: Homo sapiens
Source: ChEA3 tissue library, breast
Content: genes co-expressed with the factor in samples of this tissue

Co-expressed genes (299):
E2F7, AXL, FRMD6, PALM2AKAP2, GNG12, ANLN, TRAM2, SRPK1, NCEH1, FAT4, ARHGEF28, ARHGAP42, CRIM1, DNMBP, SMURF2, TMEM245, ZC3H12C, SEPTIN10, CTNNAL1, MYOF, EXT1, ITGB1, CORO1C, SMIM13, NEK7,
HEG1, MAPK14, DCBLD2, CEP170, CLIC4, TNPO1, DYNC1H1, NUP153, PAQR3, DIAPH3, NT5E, EPHA2, EPG5, OXSR1, IPO7, SACS, PAFAH1B1, COPB1, NECTIN3, TRIO, KCNQ5, IPO5, YAP1, CPOX, PTPN11,
PPP4R1, SOAT1, PTPN14, ETV1, RGMB, ARHGAP29, PTPRG, ADAMTS12, PARP4, PCNX4, MSN, PKN2, MET, CAPN2, ABL2, WWC2, NDC1, EHBP1, ETV5, ENO1, NUP98, POFUT1, CYP2U1, SLC36A4, ABCE1,
MICAL2, DEPDC1, OTUD4, CEP55, CDCA7L, CLDND1, ACO1, NCAPG, ZFYVE9, CCDC50, C4orf46, AC009237.17, AC009238.7, DPY19L1, CUL4B, EXTL2, MSANTD4, CIP2A, MCFD2, ACSL4, ANKRD13C, OSBPL3, ITCH, ERLIN1, SGMS2,
ANXA5, SMARCAD1, SMARCA1, PALS1, SRGAP2D, ZFP91, LBR, ZNF697, BUB1, LPAR1, PICALM, AP2B1, DCAF1, TMED5, UBASH3B, PSMD2, WDR35, LAMC1, RRAS2, PVR, DOCK4, HMGA1, BDNF, CLIP4, ADORA2B,
AJUBA, AASDHPPT, TWSG1, KIF2C, RAI14, SPRED1, TGM2, ADGRF5, ZMYM1, BTBD10, LIMCH1, CDC42EP3, RAB23, ERCC6L, RBFOX2, ZBTB38, SEPTIN11, SGCB, SLC35F2, DLGAP5, LATS2, ERRFI1, COL13A1, CHM, ADAM9,
PRKCA, TPX2, YOD1, ICMT, TGFBR2, LDHB, NOC3L, IGF2BP2, MTMR2, MCMBP, GBE1, CFL2, CALU, BBS7, HMGN4, PTPRM, SH2B3, CIT, NFE2L3, ARF4, FLNB, BIRC2, EIF5A2, TUBB, ANTXR2,
TBCEL, ZW10, ITGA3, TARS1, NUDCD1, FLNC, CUL2, CHST11, ALKBH8, PRKD3, CLIC1, CSE1L, USP24, CKAP5, MAPRE1, PGBD1, TOMM34, G3BP1, CYTH3, BCAT1, BCAR3, LDHA, STX2, PGM1, ASAP2,
KLHL5, PIKFYVE, PHLDA1, UBE3C, POGLUT3, WASHC4, BBX, HIF1A, CENPI, SOCS5, CKAP2L, KPNA3, APAF1, DDAH1, RASA1, FRMD5, CAV1, SPTBN1, YWHAQ, STAMBPL1, QSOX2, TXNDC5, SNX7, LRRC40, RB1,
JRKL, MID1, CRYBG3, PPP2R5D, MAMLD1, HASPIN, KIRREL1, HS2ST1, EPDR1, MGAT2, ROR1, CCNA2, C5orf24, STIL, NIBAN2, ARHGEF18, MKI67, KPNB1, GART, VIM, AMOTL1, FAM171A1, ERBIN, SPART, ASB1,
RAB11FIP5, ZFR, CANX, RPL7L1, ASPM, THBS1, KIF5B, TMEM263, IMPA1, STARD4, SLC71A1, RCN1, LRRC42, KCTD20, WDR36, CDCP1, KCTD14, PRPF8, TRIP12, ATP11B, FERMT2, FNDC3B, MAN2A1, F2RL1, BAG2,
KIF20A, KIF4A, WDCP, RECQL, EDIL3, LDLR, UHMK1, QKI, TXNRD1, KLHL4, FAT1, EIF4A1, AFF4, ARCN1, ADAM10, SYDE1, PPIL1, DLG1, PHLDB2, SAMD4A, MAP1B, PDCD6IP, SMAD3, IKBIP
